scoliosis
Homo sapiens, Harmonizome dataset HPO Gene-Disease Associations

An appreciable lateral deviation in the normally straight vertical line of the spine. (Dorland, 27th ed) (Experimental Factor Ontology, EFO_0004273)

Link: http://compbio.charite.de/hpoweb/showterm?id=HP:0002650
Set type: phenotype
Association: gene-phenotype associations by mapping disease genes to disease phenotypes
Measurement: association by data aggregation

Genes (470):
GARS1, MTM1, FGFR3, FANCE, ABCC6, HSPG2, SEMA3E, TNXB, GALNS, RAI1, PIK3CA, ADAMTS2, GNPTG, SLC16A2, FLII, TBC1D20, PUF60, P3H1, ACVR1, RAB18, FANCI, ACTB, ALMS1, RPS6KA3, PHF6,
GTF2I, SMARCA4, MYH7, SIL1, UBA1, A2ML1, PQBP1, WRAP53, PAPSS2, WDR81, TMEM237, SLC12A6, CCDC22, FKRP, FBLN5, GBA2, TBX6, ARX, HMGA2, POR, AMER1, MMP2, ASAH1, RBM8A, SEC23A,
FOXG1, CEP290, COLQ, BIN1, SELENON, GABRD, PRKAR1A, OCRL, PYCR1, MARS2, ZNF423, SDHC, MFN2, DNMT3A, FGD1, SGCA, PRPS1, MGAT2, MBTPS2, SF3B4, DDHD1, OBSL1, NDP, PLOD3, MVK,
TRAPPC2, CCN6, MMP13, SPART, MAP2K1, TNNT3, DMD, GDF5, GDF3, LIG4, SOX11, RAB3GAP2, MTMR2, ACADS, MEGF10, STAC3, H19, FHL1, RPGRIP1L, AGA, FANCC, SMAD3, LFNG, PORCN, AIFM1,
ACTG1, LARP7, PRX, MKS1, ALS2, GNE, CPAP, TUBGCP6, RMRP, KIF22, EBP, SH3TC2, DKC1, DCHS1, DNA2, FAT4, NRAS, CHRNG, NELFA, HK1, NAA10, BMP1, CASK, EFNB1, HPGD,
IGF2, SETBP1, GJC2, SETD5, GNPAT, RBCK1, DLL3, PRDM5, RIT1, NOP10, PLEKHG5, DDX59, BDNF, GDF6, KANSL1, MED12, CCDC8, NFIX, CRTAP, TMEM67, SLC2A10, FANCA, CEP41, SERPINH1, IHH,
CHST3, UPB1, FAM111B, PCNT, BANF1, CHRNA1, NDN, AHI1, ALDH3A2, GTF2IRD1, B3GALT6, HSPB8, TMEM216, SLCO2A1, PTCH2, ERCC4, SHH, SETX, MOGS, UPF3B, BPNT2, RYR1, CUL7, COL2A1, TPM2,
HGSNAT, KAT6B, PLOD1, PHF8, LARS2, IGBP1, NSUN2, CLPP, SH2B1, ATRX, IKBKG, BAG3, TERC, FGD4, XYLT1, TRMT10A, ZBTB20, SMARCA2, ZNF469, GPC4, ZDHHC9, CTNND2, RAF1, FLNB, CHRND,
RAPSN, GDAP1, PALB2, FXN, PEX7, WT1, NRXN1, SKI, SDHB, MPL, NPR2, B3GLCT, ANKRD11, STAT3, GNPTAB, PTCH1, COL5A1, INPP5E, LRP4, VANGL1, RFC2, COL5A2, FANCG, PIK3R2, FANCD2,
FKBP14, ROR2, TTI2, VPS53, TBX2, AKT1, RBBP8, MYH3, COL6A1, SEMA5A, POMT2, ITGA7, CHST14, POLD1, EXT2, KLLN, ARL13B, KDM6A, MEOX1, PGM3, MAMLD1, WASHC5, CTDP1, BAZ1B, ANO5,
CTSK, HRAS, COL27A1, HDAC8, PTDSS1, TBX1, CCBE1, RAB23, LIFR, FLVCR1, FLNA, TGFBR2, RAD51C, NSDHL, EXT1, BRCA2, PTPN11, RBM28, RECQL4, HES7, KCNJ2, TERT, MESP2, TBL2, RET,
FBN2, ELP1, TWIST1, GAN, HOXD13, TGFB2, RUNX2, SBDS, NSD1, KIF5A, PMP22, ZMPSTE24, SH3PXD2B, SMARCE1, HMGB3, NALCN, PAX6, DYM, CHRNE, DDR2, LEMD3, SP7, PRDM16, AP1S2, SLC52A3,
TRAPPC11, GJB1, PIEZO2, CLIC2, PLOD2, VPS13B, FGFR2, COMP, SLX4, ZC4H2, SPG7, MAPT, FANCL, TGFBR1, ADAMTS10, IDUA, IDH1, COL3A1, LMNA, FMR1, GORAB, MYL2, POMK, HSD17B4, IDH2,
GLB1, SNRPN, PHGDH, ATRIP, CREBBP, GOSR2, EGR2, ACTA1, WNT1, SGCG, LAMA2, FKTN, ARID1B, EZH2, FANCM, SDHD, MAP2K2, HACD1, SUFU, KMT2D, HYCC1, SOX9, PTEN, PUS1, TMEM165,
DYNC2H1, NOTCH2, ERCC6, TINF2, YARS2, FUCA1, ELN, ATP7A, TPM3, DPAGT1, KCNQ1OT1, CHRM3, UBE3A, ERCC2, PSAT1, NF1, CC2D2A, SHOX, CDKL5, ROBO3, TOR1A, DOK7, RIN2, MEIS2, CRLF1,
FBN1, GNAQ, ATP6V0A2, DPM2, TRPS1, SIX3, NIN, FGFR1, COL1A2, ALDH18A1, GCH1, DLX5, CEP152, ABCB7, WNT5A, NPHP1, TBX4, ERLIN2, CLIP2, ATR, HARS2, FUZ, NHP2, COL6A2, COL6A3,
NEU1, SALL4, GPC3, PAX3, LETM1, TCTN2, COL1A1, SLC26A2, CAVIN1, B4GALNT1, CD96, BRIP1, FANCB, DHCR7, CPLANE1, SBF1, ERCC1, LRP5, SMARCB1, NSD2, PPIB, CSPP1, TCTN3, NTNG1, CANT1,
PIGT, SBF2, BCOR, TNNI2, CTC1, MECP2, AIMP1, LIMK1, FBXL4, RAB3GAP1, FANCF, B3GAT3, KRAS, TMEM138, KLHL41, ATL1, GAD1, KCNAB2, FKBP10, GUSB, TMEM231, ARID1A, IRF6, SMS, SOS1,
CHD7, CLCF1, TBX5, PCYT1A, TTPA, TRPV4, LMX1B, MPZ, SLC52A2, TGFB1, NEB, CBS, APTX, USB1, RTEL1, BRAF, TCTN1, B9D1, VDR, TMCO1
